Organism: Drosophila melanogaster
Source: Alliance of Genome Resources curated wild-type expression

Genes expressed here (1):
- Gad1 (Glutamic acid decarboxylase 1): (adult stage, in situ reporter) PMID:24782245

Structure: medulla non-directional M6 local neuron 5
Non-directional local neuron that is restricted to layer 6 of the medulla. Its soma is in the ventral region of the lateral cell body rind. This neuron arborizes in the ventralmost region of the M6 layer, covering around 114 columns.
Identifier: FBbt:00111072
Synonyms: nondirectional M6-LN5
Parent terms: is a medulla non-directional M6 local neuron
